synaptonemal complex organization (GO:0070193)
Caenorhabditis elegans, WormEnrichr library Coexpression Predicted GO Biological Process 2018

Set type: genes predicted for the term from their co-expression with genes already linked to it

Genes (36):
- pie-1 (Pharynx and intestine in excess protein 1)
- tdpt-1 (5'-tyrosyl-DNA phosphodiesterase)
- nse-1 (Phorbol-ester/DAG-type domain-containing protein)
- asfl-1 (putative histone chaperone asf-1-like protein)
- rga-3 (Rho-GAP domain-containing protein)
- cdc-25.1 (M-phase inducer phosphatase cdc-25.1)
- lin-54 (CRC domain-containing protein;Protein lin-54)
- rnp-8 (RRM domain-containing protein)
- sun-1 (Sun domain-containing protein 1)
- npp-18 (Nucleoporin SEH1)
- nyn-2 (Zc3h12a-like Ribonuclease NYN domain-containing protein)
- ced-2 (Cell death abnormality protein 2;SH3 domain-containing protein)
- dscc-1 (Sister chromatid cohesion protein DCC1)
- rfc-3 (Replication factor C subunit 3)
- zipt-7.1 (Zinc transporter zipt-7.1)
- plk-1 (Serine/threonine-protein kinase plk-1)
- mcm-10 (Protein MCM10 homolog)
- tbp-1 (TATA-box-binding protein)
- mre-11 (Double-strand break repair protein mre-11)
- syx-4 (Putative syntaxin-4)
- T19H12.2 (Acidic leucine-rich nuclear phosphoprotein 32-related protein 2)
- daf-18 (Phosphatidylinositol 3,4,5-trisphosphate 3-phosphatase and dual-specificity protein phosphatase daf-18)
- fem-3 (Sex-determination protein fem-3)
- act-2 (Actin-2)
- gld-3 (Defective in germ line development protein 3)
- mei-1 (Meiotic spindle formation protein mei-1)
- rad-51 (DNA repair protein RAD51 homolog)
- snpc-1.2 (SNAPc (Small Nuclear RNA Activating Complex) homolog)
- mrg-1 (Mortality factor related protein 1)
- htp-2 (HORMA domain-containing protein)
- ran-1 (GTP-binding nuclear protein ran-1)
- ari-1.4 (Ariadne domain-containing protein;RBR-type E3 ubiquitin transferase)
- dvc-1 (DNA-dependent metalloprotease dvc-1)
- inx-22 (Innexin)
- wee-1.3 (Membrane-associated tyrosine- and threonine-specific cdc2-inhibitory kinase wee-1.3)
- cpsf-4 (Cleavage and polyadenylation specificity factor subunit 4)
